Organism: Homo sapiens
Source: Harmonizome dataset GeneRIF Biological Term Annotations
Set type: biological term
Association: gene-biological term associations from literature-supported statements describing functions of genes
Measurement: association by literature curation

Genes (6):
MYCN, KMT2C, AMBP, PTK6, FRK, VDAC1

Gene list: srm
spermidine synthase. The polyamines putrescine, spermine, and spermidine are ubiquitous polycationic mediators of cell growth and differentiation. Spermidine synthase is one of four enzymes in the polyamine-biosynthetic pathway and carries out the final step of spermidine biosynthesis. This enzyme catalyzes the conversion of putrescine to spermidine using decarboxylated S-adenosylmethionine as the cofactor. [provided by RefSeq, Jul 2008] (NCBI Entrez Gene Database, 6723)
